# Peritoneal Dissemination

Organism: Homo sapiens
Source: Harmonizome dataset DisGeNET Gene-Disease Associations
Set type: disease
Association: gene-disease associations curated from genetic association studies
Measurement: genetic association by data aggregation from genome-wide association and other genetic association studies

Genes (154):
ACKR3, AGTR1, AMBP, ANXA2, APBA2, APOBEC3B, ARAP3, ARL4C, BAX, BIK, BPNT2, CADM1, CALR, CASP8, CBX8, CCN1, CCN2, CD163, CD274, CD36, CD44, CD68, CDA, CDCP1, CDKN2A,
CDKN3, CEACAM1, CEACAM3, CEACAM5, CEACAM7, CEBPB, COL18A1, CSF2, CTHRC1, CXCR4, DCLRE1C, DDC, DDR2, DKK3, DPP4, DSG2, ECD, EGF, EGFL8, EHMT1, EPAS1, ERBB2, ETS1, F2RL2, FASN,
FERMT2, FGFR1, FGFR4, FN1, GNRHR, GOLGA6A, GPC3, GSDMB, HGF, HIF1A, HTRA1, ICAM2, IDO1, IGF1R, IGF2, IGF2BP3, IL10, IL2, IL32, IL33, IL33R, IL6, IMP3, ITGA2, ITGA5,
ITGB1, ITPR3, KAT5, KDM6B, KDR, KIF18A, KIF2C, KLK7, KRAS, KRT20, LEP, LGALS4, LIAT1, LPA, MACC1, MAP2K7, MAP3K8, MET, MMP1, MMP14, MMP7, MMP9, MSLN, MSR1, MT-CO2,
MTDH, MUC1, MUC16, MUC2, NEK2, NME1, NOC2L, NR0B2, PAEP, PARD3, PGK1, PLAU, PLG, PLOD2, POLE3, PSG2, PSPH, PTEN, PTP4A3, PTPN6, RCBTB1, REG4, RUMY1, RUMY2, S100A4,
SELP, SERPINB2, SERPINE1, SETD2, SFXN1, SIRPA, SLC39A4, SLPI, SMR3B, SPHK1, SPPL2A, ST3GAL1, ST6GALNAC1, STAT3, TEX11, TGFB1, TIMP1, TNFSF10, TNS4, TP53, TP53BP2, TRIM28, TWIST1, VASH2, VEGFA,
VIM, WDR20, ZEB1, ZEB2

Link: https://www.disgenet.org/browser/0/1/0/C4087504
